# glycine-tRNA ligase activity

Organism: Candida tropicalis MYA-3404
Source: Gene Ontology annotations
Aspect: molecular function
Evidence codes: IEA electronic annotation

Catalysis of the reaction: ATP + glycine + tRNA(Gly) = AMP + diphosphate + glycyl-tRNA(Gly).

Genes annotated directly (1):
- GRS1 (glycine--tRNA ligase): enables, IEA

Identifier: GO:0004820
Synonyms: glycyl-tRNA synthetase activity
Parent terms: is a aminoacyl-tRNA ligase activity
